ZENIDOLOL
Homo sapiens, Probes & Drugs

Targets (11):
- NPSR1 (neuropeptide S receptor 1): biochemical pActivity 4.9
- ADRA2A (adrenoceptor alpha 2A): biochemical pActivity 9.3
- MEN1 (menin 1): biochemical pActivity 4.65
- IMPA1 (inositol monophosphatase 1): biochemical pActivity 4.95
- PMP22 (peripheral myelin protein 22): biochemical pActivity 4.02
- ADRB3 (adrenoceptor beta 3): biochemical pActivity 6.32; cellular pActivity 6.0
- LMNA (lamin A/C): biochemical pActivity 8.25
- ADRB2 (adrenoceptor beta 2): biochemical pActivity 9.25; cellular pActivity 9.07
- HTR1B (5-hydroxytryptamine receptor 1B): biochemical pActivity 5.41
- ADRB1 (adrenoceptor beta 1): biochemical pActivity 6.87; cellular pActivity 6.77
- KMT2A (lysine methyltransferase 2A): biochemical pActivity 4.65
